Organism: Homo sapiens
Source: miEAA, miRPathDB GO Biological process mature

microRNAs (1):
- hsa-miR-582-5p

microRNA set: natural killer cell degranulation
